# Capillary cell, Kidney

Organism: Homo sapiens
Source: CellMarker 2.0
Tissue: Kidney
Condition: normal

Marker genes (5):
- EHD3 (EH domain containing 3): review (PMID 34843404)
- FLT1 (fms related receptor tyrosine kinase 1): review (PMID 34843404)
- KDR (kinase insert domain receptor): review (PMID 34843404)
- LPL (lipoprotein lipase): review (PMID 34843404)
- SMAD6 (SMAD family member 6): review (PMID 34843404)

Papers: How Many Cell Types Are in the Kidney and What Do They Do. Annual review of physiology 2021 (PMID 34843404)
